Disease: combined oxidative phosphorylation deficiency 25
Species: Drosophila melanogaster
Database: Alliance of Genome Resources disease annotations
Description: A combined oxidative phosphorylation deficiency that has material basis in homozygous or compound heterozygous mutation in the MARS2 gene on chromosome 2q33.1.
Identifier: DOID:0111468
Synonyms: COMBINED OXIDATIVE PHOSPHORYLATION DEFECT TYPE 25; COXPD25
Parent terms: is a autosomal recessive disease; is a combined oxidative phosphorylation deficiency
Evidence codes: IEA electronic annotation

Associated genes (1):
- MetRS-m (Methionyl-tRNA synthetase, mitochondrial): implicated via orthology, IEA based on MARS2 (Hsa)
